Structure: ventral prothoracic disc primordium
Species: Drosophila melanogaster
Database: Alliance of Genome Resources curated wild-type expression
Description: Any ventral thoracic disc primordium (FBbt:00001657) that is part of some prothoracic segment (FBbt:00000017).
Identifier: FBbt:00001658
Parent terms: is a ventral thoracic disc primordium; part of embryonic prothoracic segment

Genes expressed here (1):
- Wnt5 (Wnt oncogene analog 5): (embryonic stage 11, RNA in situ) PMID:1425336
